TMCC2 (Homo sapiens): relations recorded in MSigDB transcription factor motif sets

TMCC2 has its expression controlled by FOXF2; HNF1A; POU1F1; SREBF1.